congenital dyserythropoietic anemia
Mus musculus, Rat Genome Database disease ontology annotations

A congenital hemolytic anemia characterized by ineffective erythropoiesis, and resulting from a decrease in the number of red blood cells (RBCs) in the body and a less than normal quantity of hemoglobin in the blood.

Identifier: DOID:1338
Synonyms: Congenital Dyserythropoietic Anemias; congenital dyshaematopoietic anaemia
Parent terms: is a congenital hemolytic anemia
Child terms with annotated genes: congenital dyserythropoietic anemia type IIIb (1); congenital dyserythropoietic anemia type IVb (1); Majeed syndrome (1); congenital dyserythropoietic anemia type I (2); congenital dyserythropoietic anemia type IIIa (1); congenital dyserythropoietic anemia type IVa (2); congenital dyserythropoietic anemia type II (1); X-Linked Thrombocytopenia, with or without Dyserythropoietic Anemia (2); Exocrine Pancreatic Insufficiency, Dyserythropoietic Anemia, and Calvarial Hyperostosis (1)
Evidence codes: IAGP association of genotype and phenotype; ISO sequence orthology

Genes annotated directly (10):
- Cdan1 (codanin 1): ISO from CTD; ISO PMID:16098079
- Cdin1 (CDAN1 interacting nuclease 1): ISO from CTD
- Diaph3 (diaphanous related formin 3): IAGP from MouseDO
- Irak4 (interleukin-1 receptor-associated kinase 4): ISO from ClinVar PMID:25741868
- Kif23 (kinesin family member 23): ISO from CTD
- Klf1 (Kruppel-like transcription factor 1 (erythroid)): ISO from CTD
- Man2a1 (mannosidase 2, alpha 1): IAGP from MouseDO
- Sec23b (SEC23 homolog B, COPII coat complex component): ISO from CTD PMID:19561605; ISO from ClinVar PMID:19561605
- Ube2q2 (ubiquitin-conjugating enzyme E2Q family member 2): ISO from ClinVar PMID:25741868
- Vps4a (vacuolar protein sorting 4A): ISO from ClinVar PMID:25741868

Further genes annotated to more specific terms (6):
- Cox4i2 (cytochrome c oxidase subunit 4I2)
- Gata1 (GATA binding protein 1)
- Gcdh (glutaryl-Coenzyme A dehydrogenase)
- Lpin2 (lipin 2)
- Racgap1 (Rac GTPase-activating protein 1)
- Zrsr2 (zinc finger (CCCH type), RNA binding motif and serine/arginine rich 2)
